Organism: Homo sapiens
Source: DSigDB
Evidence: ChEMBL activity

Targets (2):
- HSP90AA1 (heat shock protein 90 alpha family class A member 1): IC50 27605.7 nM; IC50 1560.0 nM
- HSP90AB1 (heat shock protein 90 alpha family class B member 1): IC50 27605.7 nM; IC50 1560.0 nM

Compound: 5-aminoquinolin-8-ol
